positive regulation of nitric-oxide synthase biosynthetic process
Homo sapiens, Harmonizome dataset GO Biological Process Annotations

Any process that activates or increases the frequency, rate or extent of the chemical reactions and pathways resulting in the formation of a nitric oxide synthase enzyme. (Gene Ontology, GO_0051770)

Link: http://amigo.geneontology.org/amigo/term/GO:0051770
Set type: biological process
Association: gene-biological process associations from curated gene annotations
Measurement: association by literature curation

Genes (13):
TLR4, NOD2, KDR, FCER2, TLR9, MAP2K6, MAP2K4, NAMPT, CCL2, TLR2, MAPK9, CCL20, JAK2
